Cell type: Effector memory T cell, Undefined
Species: Homo sapiens
Database: CellMarker 2.0
Cell Ontology: CL:0000813
Papers: A cellular census of human lungs identifies novel cell states in health and in asthma. Nature medicine 2019 (PMID 31209336) | Memory T-Cell Heterogeneity and Terminology. Cold Spring Harbor perspectives in biology 2021 (PMID 33782027)
Tissue: Undefined
Condition: normal

Marker genes (12):
- AHNAK (AHNAK nucleoprotein): experiment (PMID 31209336)
- CCR7 (C-C motif chemokine receptor 7): reported as CD197; company (PMID )
- CD44 (CD44 molecule (IN blood group)): company (PMID )
- CD45RO: company (PMID ); review (PMID 33782027)
- EOMES (eomesodermin): company (PMID )
- IL7R (interleukin 7 receptor): reported as CD127; company (PMID )
- KLRG1 (killer cell lectin like receptor G1): company (PMID )
- LTB (lymphotoxin beta): experiment (PMID 31209336)
- NEAT1 (nuclear paraspeckle assembly transcript 1): experiment (PMID 31209336)
- SAR1A (secretion associated Ras related GTPase 1A): experiment (PMID 31209336)
- SELL (selectin L): reported as CD62L; company (PMID )
- TNFRSF25 (TNF receptor superfamily member 25): experiment (PMID 31209336)
